Organism: Mus musculus
Source: Mouse Genome Informatics, Mammalian Phenotype annotations of single-gene genotypes

Genes whose perturbation gives this phenotype (5):
- Hnf1b (HNF1 homeobox B): Hnf1b<tm2Ics>/Hnf1b<+> PMID:33527355
- Ift88 (intraflagellar transport 88): Ift88<Tg737Rpw>/Ift88<Tg737Rpw> PMID:15226261; Ift88<Tg737Rpw>/Ift88<Tg737Rpw> PMID:11773599; Ift88<Tg737Rpw>/Ift88<Tg737Rpw> PMID:10804177; 1 more
- Pdx1 (pancreatic and duodenal homeobox 1): Pdx1<tm1Cvw>/Pdx1<tm1Cvw> PMID:8631275; Pdx1<tm2Cvw>/Pdx1<tm2Cvw> PMID:8631275
- Pkhd1 (polycystic kidney and hepatic disease 1): Pkhd1<tm1Cjwa>/Pkhd1<tm1Cjwa> PMID:17519956
- Socs2 (suppressor of cytokine signaling 2): Socs2<tm1Wehi>/Socs2<tm1Wehi> PMID:10890450

Further genes annotated to more specific terms (7):
Bicc1, Cftr, Cys1, Invs, Pkd1, Pkd2, Slc5a7

Phenotype: abnormal pancreatic duct morphology
any structural anomaly of the excretory duct of the exocrine pancreas that collects fluid containing digestive enzymes and transports it to the duodenum
Identifier: MP:0009143
Synonyms: abnormal duct of Wirsung morphology; abnormal ductus pancreaticus morphology; abnormal Hoffmann duct morphology; abnormal Wirsung canal morphology; abnormal Wirsung's duct morphology
Parent terms: is a abnormal exocrine pancreas morphology
Child terms with annotated genes: dilated pancreatic duct (8)
